Organism: Homo sapiens
Source: Probes & Drugs

Targets (6):
- RORC (RAR related orphan receptor C): biochemical pActivity 4.65
- HDAC1 (histone deacetylase 1): biochemical pActivity 5.62
- HDAC2 (histone deacetylase 2): biochemical pActivity 5.48
- AMPC: biochemical pActivity 4.05
- HDAC3 (histone deacetylase 3): biochemical pActivity 5.55
- PTPN11 (protein tyrosine phosphatase non-receptor type 11): biochemical pActivity 5.1

Compound: N-(2-aminophenyl)benzamide
